Organism: Homo sapiens
Source: Harmonizome dataset DepMap CRISPR Gene Dependency
Set type: cell line
Association: gene-cell line associations by sensitivity of cell line to gene knockdown
Measurement: relative cell proliferation

Genes (921):
ZNF773, PDGFC, ARVCF, NSG2, TRIB2, EDNRB, TRIM5, IFI16, ARSI, PDE6B, TRPC4AP, COL8A2, KRTAP5-2, SLC35G1, NEDD4, POU3F2, EN2, MLYCD, GORASP1, BTNL3, MAFA, ZNF653, EPHA3, ZBTB6, PIERCE1,
TMEM14C, CEP41, FAM110D, FUZ, NICOL1, ARSB, PYGB, BNIP3L, ARPP21, DBNL, SYCE1L, FBXL13, MUC5B, HSD17B13, NNMT, ZNF655, OAF, RBKS, MUC4, TP53INP1, FAM184A, CLCN3, ABCC4, RELN, CDK3,
PPP3CA, FCN2, ALKBH4, DACH1, TAOK3, MSH3, NTN5, PGAP2, TREML2, CDK5RAP2, PIP5KL1, CXXC4, BCL2L13, SLC4A9, BEND7, SPATA6L, PNMA5, ZNF71, CD274, DCHS2, SACS, C1orf174, MAN1C1, CUL9, ZNF835,
ZNF623, CORO7, EDIL3, MRC1, SCPEP1, PROZ, CLEC6A, UBQLN1, C20orf96, FASTKD3, PSME1, MATK, LPXN, CFAP100, REPS2, CELSR3, HAND1, TAS1R2, FBXW12, GJA1, LPAR6, EFEMP2, MAP3K3, KIRREL3, SRSF12,
PRELID3A, NYNRIN, EHD4, IRF7, DNM1, PTTG1IP, GON7, CATSPERD, TMEM130, ZSCAN18, SAMD11, ACTN1, NSMF, PTPRN2, HTN1, SCCPDH, LYSET, LRP2BP, ABHD16B, UGT8, PLCXD2, MCEE, SLC15A2, KNDC1, PKN3,
CLEC16A, BCO1, ARHGAP6, TPMT, CCDC78, SIL1, PTX4, PRICKLE2, BRMS1L, ZNF79, ACAP1, ANKFY1, POLN, CADPS2, GBP6, SPACA7, RIN2, OR1L3, SETD3, SQOR, TRO, SNAP47, CSGALNACT1, IRF5, SGPP2,
POGLUT2, ZNF132, MMP13, AADAT, LRMDA, ST8SIA3, ARPC5L, OSTM1, CTNND2, ACTL6B, LZTFL1, PLEKHG6, SCGN, ARF5, SPATA25, FAM110B, ENPEP, OSCAR, SERPINF1, KIRREL2, ENGASE, MOGAT1, ZNF766, ZNF836, CBR1,
MCHR2, RTL10, GPR83, LRP3, MTURN, CMTM2, HUS1B, IZUMO1, TPSAB1, DRC9, SPSB3, CLEC4G, FBRSL1, ADGRE2, PDIA4, PPP4R4, ITPR3, TMEM80, PROM2, ADCY5, PARP12, GPRIN3, ABTB1, RANGRF, PDE6D,
ZNF621, INPP5E, DVL3, SERPIND1, TLCD5, SEMA5B, MAMLD1, AKR1B10, CYP26C1, DCBLD1, ZNF462, PRPS1, FNDC5, SLC35F1, WFDC12, RITA1, ADAMTS19, COL4A1, PHLDA2, MTHFD1L, C19orf38, PRAMEF12, ALOXE3, TMTC4, GSTK1,
APOLD1, MGP, EBLN1, CSF3R, ANO9, ZNF317, IL17RE, CDH26, BMP10, ELOVL2, SSH3, ZSCAN9, PGPEP1L, G2E3, DPPA2, SMO, MAPRE2, CD4, OR51F2, HPSE, CRYL1, TNFRSF12A, TNFSF8, SLC9A8, PKNOX2,
ZBTB33, C19orf67, RDH13, CELF5, GPT, MAML1, AGBL3, CAV3, ADCYAP1R1, TRIM23, C8G, SP140L, SLC25A4, CEACAM5, BCKDHB, SLC18A1, FAM161B, RNF144B, PPP2R5C, IMPACT, TANGO2, BRCC3, ACY1, MAP1LC3C, F12,
EPHA8, PIR, SMIM19, ACTL7A, NAGA, CFAP52, CDYL, PLA2G2F, PNPLA8, DGCR6L, SLC7A13, SIX1, ZDHHC4, KPLCE, PTRH1, TRAPPC14, OR8B12, TNFSF4, A2M, OSGIN1, KCNE2, NOCT, MSI1, OR4S1, MIB2,
DYNLRB2, DDX25, DKKL1, ST8SIA4, KIF21A, TMEFF1, HAGH, RBM34, TUSC3, ZFAND6, MID2, IMMP2L, CRYGN, SOX2, CNGA1, CHRNG, GLI4, CRB2, SEPTIN5, BBLN, DSCAML1, RHD, GALNTL5, WDFY2, EEF1D,
C8orf33, TMEM94, HM13, ZNF576, SFT2D2, RSRP1, ECEL1, GAPVD1, AP1G2, SLC2A12, DBN1, LZTR1, SLITRK2, TNFRSF9, DMC1, FOXG1, TMPO, HNRNPA0, CCR2, TMEM176B, ZNF121, CD22, PATE4, TUBA8, RPL22L1,
TRAM1L1, ZFAND3, RABGAP1, UAP1L1, AGAP1, SELENOM, SLC25A37, HOOK3, ZNRF2, MAPKBP1, DMBT1, SLC45A4, TSPAN33, PARP10, SHARPIN, CCNT1, PRR22, CDH6, MAPK15, GNB3, TCFL5, RNF34, RAB12, MGARP, BANF2,
YTHDF1, GPR32, AQP6, CYP46A1, ERVFRD-1, VPS9D1, GFUS, FOSL2, CST3, LRRN2, OXT, PROSER2, C2orf69, KRT6A, ASGR2, FAM131C, CHCHD7, CYP4A11, S100A5, ZC3H7B, GGN, TFR2, GPR84, SYNGR2, HSD17B1,
STBD1, TRIM2, SMPD4, RHBDL3, SGK3, BTNL9, HTR1F, CCDC9, PNPO, SPAG9, MIGA2, ANKIB1, CARD10, FAM3D, CD300LG, UGT1A3, MAOB, QTRT1, ARMC6, CPA1, AKIP1, SLITRK4, OR4E2, TRABD2B, TSHR,
ARL4D, GNB2, DUOX2, PBX3, GPR25, MPG, IGFBP5, VMAC, VENTX, APTX, TAS2R38, NPPA, SYTL1, EHHADH, OR4A5, FSCN2, EGFL8, DECR1, ZNF24, NHSL1, VPS33B, PAEP, PTK6, NLGN1, SCRN2,
RHOT1, IHH, PTGR3, SLC27A4, GTSE1, SDR9C7, PMEL, CALML6, TOX, PGBDF, ZNF521, ZNF749, ZNF34, MYO15A, CERCAM, SERPINA3, OR51E2, TSPOAP1, RNF39, ADCY2, FAM13C, APOA5, RAX, SERINC4, CYSRT1,
TMEM145, PCDHA7, TRAF3IP2, SSTR5, PROKR1, ADIG, MEX3B, SFRP2, CALCRL, MYT1L, RCAN2, TCEA3, FXYD1, DBP, GSDMB, MYH8, LMCD1, AKTIP, CD96, ZNF641, PHF21B, CRMP1, PKDREJ, TAS1R1, RAB40AL,
FAM169A, HEATR5B, TEAD4, TMEM97, SLC6A9, CA10, COX4I2, LUZP1, CLTA, APOBEC3A, ZNF225, SLC5A11, PLCE1, SPATA31F1, LZTS3, KCNJ4, IFIT1B, COL5A2, KCNIP2, PLAC8, KHDRBS1, ACOT2, TPCN1, COLEC12, NEIL3,
AGBL2, CPB2, OR10H1, PILRB, PTGER2, CCSER1, C5orf15, ZNF7, RAB9B, HERC6, KPNA7, FAM222B, SLC12A6, TMPRSS12, SCRG1, ODC1, ZC3H3, ARMCX1, ETV3, NAT16, WFDC5, OXNAD1, GPX2, H4C3, TWSG1,
TLL1, PRDM16, NPC1, RCCD1, TNFSF14, ZBED2, SYT1, MCFD2, REG3G, LHFPL1, CLCN6, NEK6, PRSS27, OR1D5, ITK, SIRT5, ATP5IF1, SIRAL1, LCN6, RNF222, USP11, MPP3, MCCC2, NHLRC1, AK5,
TRPV3, MSGN1, NLRP1, MID1IP1, ACP4, KLHL21, MPP1, SPINK13, HINT3, EEA1, NIPSNAP3B, TMEM266, ALDH16A1, SLC39A4, FASLG, CACNA2D1, GDF1, WHAMM, THEM6, HEBP2, CRX, DNAJC6, FBXO46, MIIP, ZNRD2,
TMEM185A, RHPN1, IL17RC, NMNAT2, CPLX2, ELL3, NID1, SMKR1, FFAR4, DAP, CNN1, CELF6, SCAPER, OR2T27, GLMP, CCL19, P2RY6, CRYGD, KREMEN2, IDUA, PLA2G1B, LRRC75A, HTR2A, F11, ABCB5,
LIMA1, SNAP29, FEM1A, ALDH1B1, TMEM171, ACD, FMO2, S100A11, TXNRD2, CFAP68, ADGRF4, PGCKA1, LRRN3, NALCN, ARL3, MOSPD1, BCL6B, FBXL6, PIGS, ALDH5A1, ARHGEF5, QPCT, MAPK10, NOSTRIN, CCDC74B,
IL12RB1, ERICH6, VSTM2L, TMEM45B, ECI1, GTSF1, FTCD, GPR62, NTMT1, GLI1, CRELD2, NINJ2, KRT26, DCUN1D5, ZDHHC19, SNX5, AGXT, SNORC, EMP3, PRSS37, MOB3A, ZNF778, ADRA2B, GGT6, SFMBT2,
THSD7A, DENND4B, C5, ATP9A, DNAJC16, FOXA3, NR4A2, B4GALNT2, MSX1, CST9, TJP3, CES4A, TRAPPC6A, TMEM140, PHF7, LIPH, NUDT1, SEMA4F, CHRNA9, NEURL1B, SERPINH1, HYKK, AGMAT, HBP1, CRACR2A,
DNAH5, CABLES1, KCNJ13, SRGAP3, PDZD4, AP5M1, SLC2A13, HCFC1R1, EVI5L, PRMT2, ZZEF1, MAGEA11, GALP, CETN2, ROBO4, PCDHGC4, SEC14L4, GNPAT, RFX3, NME2, CCDC33, CEP85L, OR2T5, GOLGA2, STAB1,
FLACC1, RSPRY1, FBXW9, SLX4IP, REG4, LCE3E, LHX6, OR52M1, HSPB7, TLK1, FAM221A, WASF1, KCNK9, RSAD1, TMTC1, MTMR1, ARHGEF12, HTR7, SLC35G2, INPP1, COIL, EGR1, AFG1L, ECHDC3, ANGPT2,
GPAM, GAN, CDA, PPP1R3B, VCPIP1, VWA1, INSL4, MINK1, NOX1, ALDH7A1, MSANTD2, KIAA1143, ELMO1, MYL3, UHRF2, SRGN, COL12A1, IFFO2, DND1, SH2D2A, INHBE, PROKR2, SPEM1, NUDT16L1, MLANA,
RNASE2, UACA, TMEM141, MPV17, RD3, TRIM21, CNIH4, KRT5, SNX7, USP44, IL9R, HIC2, LCN8, LANCL1, TSNARE1, OR6B1, POU5F2, PCDHB15, LIME1, RASGEF1C, XYLT1, MAP1LC3B, ZNF227, CDC37L1, BCO2,
ASH1L, NME3, THAP5, ABHD15, PLA2G2A, NTAN1, ESRRG, LKAAEAR1, SIDT1, ZNF705B, SMOX, SLC15A4, TUSC2, CD28, TLR3, MIP, HOXB7, PEAK1, NEK10, GUCY2D, KCNK15, TBC1D28, TRIML1, MEAK7, ASB1,
OLFM1, GALR3, SCN1A, GNB1, AKR1C4, AP5S1, DENND1A, ACHE, MPC2, GRM3, LRGUK, MTERF2, BLTP2, PRSS21, C8orf82, TUBB2A, OR1F1, UBN2, MTX3, DDX60L, CCRL2, HDGFL3, DYNC1LI2, ESRRB, SMAD6,
H4C1, RASA4, DSTYK, PHF10, SHPRH, ZNF425, CDPF1, RNF224, CENPF, PTPRG, MAGEA6, ALDH6A1, LAT2, ATP6V1G2, QSOX1, HSPA4L, PTPRM, TRIM46, MYO16, IFT46, MARCHF3, PPID, STX7, SH3D19, IL1RAPL2,
STRA8, LMNA, KRTAP19-8, C19orf44, NAIF1, ALPK1, OR5F1, HS3ST3B1, YAF2, TEKT4, EIF4E1B, SLC43A2, MTMR6, MAPK12, BHLHE41, IL2, PTPRJ, ALDH18A1, CYSTM1, MAP2K2, OR5AU1, TBC1D14, IFNGR2, OPRM1, RNASET2,
ARHGAP4, PAPLN, ZNF649, LY6K, ADAP2, IGFBP1, ZKSCAN4, GRM2, CAPS, STX6, KCNV2, FAM174A, WASHC2C, POGZ, GPR160, MAG, OR4C12, NPM2, NDST3, ZNF580, SH3GL2

Gene list: ONDA9
Glioblastoma cell line (Cancer Dependency Map)
Link: https://depmap.org/portal/cell_line/ACH-001624
